Gene set: KBG syndrome
Species: Homo sapiens
Database: Enrichr library Rare Diseases AutoRIF Gene Lists
Set type: genes associated with a disease
Resource: https://amp.pharm.mssm.edu/geneshot/

Genes (21):
SMARCB1, KDM1A, HDAC8, ESPL1, NIPBL, TP53, SMC1A, BDNF, IGF1R, KMT2D, SMC3, DNMT1, SPG7, ZNF778, MECP2, KDM6A, MASP1, RAD21, CDH15, ANKRD11, ZFPM1
